Organism: Homo sapiens
Source: Rat Genome Database disease ontology annotations
Evidence codes: IAGP association of genotype and phenotype

Genes annotated directly (1):
- SLC31A1 (solute carrier family 31 member 1): IAGP from ClinVar; IAGP from OMIM

Disease: NEURODEGENERATION AND SEIZURES DUE TO COPPER TRANSPORT DEFECT
This disease is an autosomal recessive disorder of copper transport characterized by hypotonia, global developmental delay, seizures, and rapid brain atrophy.
Identifier: DOID:9008349
Synonyms: NSCT
Parent terms: is a neurodegenerative disease; is a epilepsy
